Gene list: phosphatidylinositol-4,5-bisphosphate binding (GO:0005546)
Species: Drosophila melanogaster
Database: FlyEnrichr library GO Molecular Function 2018
Set type: genes annotated to a Gene Ontology molecular function

Genes (10):
Abp1, beta-Spec, bnk, dia, Exo70, Moe, Myd88, Sec3, SH3PX1, Sin1
